# increased glycerol level

Organism: Mus musculus (genes given as human orthologs)
Source: Harmonizome dataset MPO Gene-Phenotype Associations
Set type: phenotype
Association: gene-phenotype associations from phenotyping studies of knockout mice
Measurement: association by various assays depending on phenotype

Genes (17):
- AQP7 (aquaporin 7)
- AQP9 (aquaporin 9)
- BSCL2 (BSCL2 lipid droplet biogenesis associated, seipin)
- CAV1 (caveolin 1)
- CPT1C (carnitine palmitoyltransferase 1C)
- FABP2 (fatty acid binding protein 2)
- GLG1 (golgi glycoprotein 1)
- GNAS (GNAS complex locus)
- KLF15 (KLF transcription factor 15)
- LGALS12 (galectin 12)
- MRAP2 (melanocortin 2 receptor accessory protein 2)
- MYO7A (myosin VIIA)
- PDE3B (phosphodiesterase 3B)
- PRPSAP2 (phosphoribosyl pyrophosphate synthetase associated protein 2)
- SNAP47 (synaptosome associated protein 47)
- SYT1 (synaptotagmin 1)
- VAMP7 (vesicle associated membrane protein 7)

Link: http://www.informatics.jax.org/searches/Phat.cgi?id=MP:0003441
